microRNA set: inositol tetrakisphosphate 6-kinase activity (GO:0000825)
Species: Gallus gallus
Database: miEAA, GO Annotations indirect mature

microRNAs (2):
gga-miR-199-5p, gga-miR-23b-5p
